Organism: Homo sapiens
Source: Harmonizome dataset Sanger Dependency Map Cancer Cell Line Proteomics
Set type: cell line
Association: gene-cell line associations by differential expression of genes across cell lines
Measurement: protein expression by mass spectrometry

Higher abundance (98):
- ABL2 (ABL proto-oncogene 2, non-receptor tyrosine kinase)
- ACYP1 (acylphosphatase 1)
- ANP32E (acidic nuclear phosphoprotein 32 family member E)
- ASNS (asparagine synthetase (glutamine-hydrolyzing))
- ATP6V1A (ATPase H+ transporting V1 subunit A)
- ATP6V1E1 (ATPase H+ transporting V1 subunit E1)
- BLMH (bleomycin hydrolase)
- CCDC124 (coiled-coil domain containing 124)
- CDC34 (cell division cycle 34, ubiquitin conjugating enzyme)
- CDYL (chromodomain Y like)
- CELF1 (CUGBP Elav-like family member 1)
- CHAF1B (chromatin assembly factor 1 subunit B)
- CLPP (caseinolytic mitochondrial matrix peptidase proteolytic subunit)
- DDX17 (DEAD-box helicase 17)
- DDX39A (DExD-box helicase 39A)
- DDX39B (DExD-box helicase 39B)
- DHRS7 (dehydrogenase/reductase 7)
- DNM3 (dynamin 3)
- EIF1AX (eukaryotic translation initiation factor 1A X-linked)
- ENAH (ENAH actin regulator)
- ENO2 (enolase 2)
- ENSA (endosulfine alpha)
- ERI1 (exoribonuclease 1)
- FNBP4 (formin binding protein 4)
- FUS (FUS DNA/RNA binding protein)
- GAMT (guanidinoacetate N-methyltransferase)
- GTF2I (general transcription factor IIi)
- HNRNPK (heterogeneous nuclear ribonucleoprotein K)
- HNRNPM (heterogeneous nuclear ribonucleoprotein M)
- HSDL1 (hydroxysteroid dehydrogenase like 1)
- HSPA4L (heat shock protein family A (Hsp70) member 4 like)
- IPO9 (importin 9)
- ISOC1 (isochorismatase domain containing 1)
- ITGB5 (integrin subunit beta 5)
- KPNB1 (karyopherin subunit beta 1)
- LOC102724978
- LOC105369747 (uncharacterized LOC105369747)
- LRRC57 (leucine rich repeat containing 57)
- LRRK1 (leucine rich repeat kinase 1)
- LSM7 (LSM7 homolog, U6 small nuclear RNA and mRNA degradation associated)
- LUC7L2 (LUC7 like 2, pre-mRNA splicing factor)
- LYPLA1 (lysophospholipase 1)
- MAP2 (microtubule associated protein 2)
- MLLT1 (MLLT1 super elongation complex subunit)
- MRFAP1 (Morf4 family associated protein 1)
- MUC3A (mucin 3A, cell surface associated)
- NENF (neudesin neurotrophic factor)
- NONO (non-POU domain containing octamer binding)
- OSBPL8 (oxysterol binding protein like 8)
- PAFAH1B3 (platelet activating factor acetylhydrolase 1b catalytic subunit 3)
- PAPSS1 (3'-phosphoadenosine 5'-phosphosulfate synthase 1)
- PARP1 (poly(ADP-ribose) polymerase 1)
- PBK (PDZ binding kinase)
- PCBP3 (poly(rC) binding protein 3)
- PCBP4 (poly(rC) binding protein 4)
- PCNA (proliferating cell nuclear antigen)
- PFKM (phosphofructokinase, muscle)
- PIN1 (peptidylprolyl cis/trans isomerase, NIMA-interacting 1)
- PIN4 (peptidylprolyl cis/trans isomerase, NIMA-interacting 4)
- POLR2E (RNA polymerase II, I and III subunit E)
- POLR2F (RNA polymerase II, I and III subunit F)
- POLR2I (RNA polymerase II subunit I)
- PRCC (proline rich mitotic checkpoint control factor)
- PRDX1 (peroxiredoxin 1)
- PRDX2 (peroxiredoxin 2)
- PRMT1 (protein arginine methyltransferase 1)
- PSPC1 (paraspeckle component 1)
- PTBP2 (polypyrimidine tract binding protein 2)
- RANBP6 (RAN binding protein 6)
- RBM39 (RNA binding motif protein 39)
- REEP6 (receptor accessory protein 6)
- ROBO1 (roundabout guidance receptor 1)
- SAE1 (SUMO1 activating enzyme subunit 1)
- SF1 (splicing factor 1)
- SGTA (small glutamine rich tetratricopeptide repeat co-chaperone alpha)
- SRP9 (signal recognition particle 9)
- SRRT (serrate, RNA effector molecule)
- SRSF5 (serine and arginine rich splicing factor 5)
- SRSF6 (serine and arginine rich splicing factor 6)
- STMN1 (stathmin 1)
- SUGP1 (SURP and G-patch domain containing 1)
- TBCA (tubulin folding cofactor A)
- TMCC2 (transmembrane and coiled-coil domain family 2)
- TRBV7-1 (T cell receptor beta variable 7-1 (non-functional))
- TRIM24 (tripartite motif containing 24)
- TRIM28 (tripartite motif containing 28)
- TUBA4B (tubulin alpha 4b)
- U2AF2 (U2 small nuclear RNA auxiliary factor 2)
- UBA2 (ubiquitin like modifier activating enzyme 2)
- UBE2M (ubiquitin conjugating enzyme E2 M)
- UBE2S (ubiquitin conjugating enzyme E2 S)
- UBE2T (ubiquitin conjugating enzyme E2 T)
- UBE2V2 (ubiquitin conjugating enzyme E2 V2)
- UNC119 (unc-119 lipid binding chaperone)
- VPS18 (VPS18 core subunit of CORVET and HOPS complexes)
- WASF3 (WASP family member 3)
- YLPM1 (YLP motif containing 1)
- ZNF428 (zinc finger protein 428)

Lower abundance (99):
SDHAF2 SLC38A2 S100A13 SLC12A4 SLC6A16 ATP1A1 STAM2 ARAP1 GPA33 DGKA PROCR ZNF536 PIP4K2B LGALS3 PPP1R9B PTGFRN SRD5A3 USP37 CDC42 LRP10 MINK1 PLS3 NT5E DAP RHOC
ETV6 RHOQ DHTKD1 ACTBL2 CST3 NDUFA1 MIS18A LPCAT4 SCAMP2 RELL1 L1RE1 MPDU1 GNAI2 KNOP1 CDK17 ZNF566 BTK EVA1A CLIP1 PHYKPL CD81 TLN2 BEX4 CDK16 CEP290
TTC9 RAB11FIP5 HLA-C WAS FNBP1L SNRPB2 TAF13 RPGRIP1L TMCO1 DLG1 AFAP1 FNDC3B CCS KIF7 TXNDC17 RPL37 RBMS2 LMAN1 HLA-A CCDC90B TMEM109 SDC4 ABHD16A CDC27 FAS
BOD1L1 DHX36 SARDH APC2 URB1 PLTP RALB SLC38A1 SDC1 YIPF1 MYO1D SNCA MOCS1 DECR2 RGS19 STX7 STXBP3 FHOD1 ATP4A FAM184B RRAGA GTPBP8 FMNL1 CKAP4

Set: COLO-684
cell line derived from Endometrial Carcinoma Tumour (Cell Model Passports, SIDM00142)
Link: https://cellmodelpassports.sanger.ac.uk/passports/SIDM00142
